membrane destabilizing activity
Candida albicans SC5314, Gene Ontology annotations

Binding to a membrane and increasing its permeability. This may lead to cell membrane lysis and cell content release.

Identifier: GO:0140912
Parent terms: is a molecular_function
Aspect: molecular function
Evidence codes: IDA direct assay

Genes annotated directly (1):
- ECE1 (candidalysin): enables, IDA PMID:27027296
